GO term: histone H4K16 deacetylase activity, hydrolytic mechanism
Species: Mus musculus
Database: Gene Ontology annotations
Description: Catalysis of the reaction: histone H4 N6-acetyl-L-lysine (position 16) + H2O = histone H4 L-lysine (position 16) + acetate. This reaction represents the removal of an acetyl group from lysine at position 16 of the histone H4 protein.
Identifier: GO:0034739
Synonyms: histone deacetylase activity (H4-K16 specific); histone H4-K16 deacetylase activity
Parent terms: is a histone H4K deacetylase activity; is a histone deacetylase activity, hydrolytic mechanism
Aspect: molecular function
Evidence codes: IMP mutant phenotype; ISO sequence orthology

Genes annotated directly (2):
- Hdac2 (histone deacetylase 2): enables, IMP PMID:23516383
- Hdac9 (histone deacetylase 9): enables, ISO
